GO term: CoA-transferase activity
Species: Schizosaccharomyces pombe
Database: Gene Ontology annotations
Description: Catalysis of the transfer of a coenzyme A (CoA) group from one compound (donor) to another (acceptor).
Identifier: GO:0008410
Parent terms: is a transferase activity, transferring sulphur-containing groups
Child terms with annotated genes: succinyl-CoA:3-oxo-acid CoA-transferase activity (1); acetate CoA-transferase activity (1)
Aspect: molecular function
Evidence codes: IEA electronic annotation

Genes annotated directly (1):
- ach1 (acetyl-CoA hydrolase): enables, IEA
